# potassium channel complex

Organism: Homo sapiens
Source: Harmonizome dataset GO Cellular Component Annotations 2023
Set type: cellular component
Association: gene-cellular component associations from curated gene annotations
Measurement: association by literature curation

An ion channel complex through which potassium ions pass. (Gene Ontology, GO_0034705)

Genes (82):
ABCB8 ABCC8 ABCC9 AKAP9 CCDC51 CNTNAP2 DPP10 DPP6 GRIK1 GRIK2 GRIK3 GRIK4 GRIK5 HCN2 KCNA1 KCNA10 KCNA2 KCNA3 KCNA4 KCNA5 KCNA6 KCNA7 KCNAB1 KCNAB2 KCNAB3
KCNB1 KCNB2 KCNC1 KCNC2 KCNC3 KCNC4 KCND1 KCND2 KCND3 KCNE1 KCNE2 KCNE5 KCNF1 KCNG1 KCNG2 KCNG3 KCNG4 KCNH1 KCNH2 KCNH4 KCNIP1 KCNIP2 KCNIP3 KCNIP4 KCNJ11
KCNJ14 KCNJ16 KCNJ2 KCNJ3 KCNJ4 KCNJ5 KCNJ6 KCNJ8 KCNK1 KCNK4 KCNK6 KCNMA1 KCNMB1 KCNMB2 KCNMB3 KCNMB4 KCNN1 KCNN4 KCNQ1 KCNQ2 KCNQ3 KCNQ4 KCNQ5 KCNS1 KCNS2
KCNS3 KCNV1 KCNV2 LRRC26 LRRC38 LRRC52 LRRC55

Link: http://amigo.geneontology.org/amigo/term/GO:0034705
